Organism: Homo sapiens
Source: ChEA3 tissue library, circulatory
Content: genes co-expressed with the factor in samples of this tissue

Co-expressed genes (300):
TNFAIP8 IGSF6 CTD-2062F14.2 WTAP TNFSF14 LRRC69 PCDHGA10 RSRC2 ANKRD49 TSLIG1 KMO LAMTOR3 CD3G CCDC152 ZNG1B SLAMF7 PKD2L2 CLDND1 RNF13 ATP6V0D2 MS4A4A AKR7L PRDM1 BIRC3 LAX1
MAP3K8 C1QA CNOT4 CCR5 CXCL2 CLVS1 HLA-DRB1 SLC25A53 HLA-DRB3 FCER1G TRMT5 TNFRSF9 CA2 FTLP8 IL2RG PYHIN1 AK6 PLA2G7 GGTA1P TIMM8BP2 TYROBP RASGEF1B CCL3 ARID4B CCL20
HCAR3 CCL3L3 PLEK CXCL3 SAMD3 CPVL IGHVII-30-43 BCL2A1 ZNF267 CH17-8C20.5 HDIP1 LEKR1 MTND1P23 CDC37L1 SLAMF1 SSTR2 CTSS TRAC HLA-DPB1 TMEM176B UBE2D1 CCL4 RPS23P8 RCSD1 RRN3P1
GPBP1 HLA-DMA TRAT1 DRC9 CASP8 AC092933.4 RBM22P2 LY86 GNRHR2 ZBTB43 LCK ZCCHC10 DUSP10 THEMIS TRBC1 XCL2 LCP2 HNRNPA1P40 AQP9 PRXL2C KLRB1 NACA3P FTLP5 AIF1 PPIL4
NFKBIA LILRB4 FTLP15 APOC1 ERO1B GMFG G0S2 ZNF766 RIT1 SOD2 ABCB5 GEM ICAM4 NCF4 IFRD1 VCPKMT MMP9 FOS FTLP2 CD58 ID2 HLA-DRB5 IRF8 ZNG1E FCAR
GLRX MTCO1P40 CACNA1A AL354828.2 CCNL1 HCAR2 TRGC2 CHURC1-FNTB LY96 MIER1 JAML CD8A NR4A2 RP11-153I24.5 ACSL6 FOLR2 EPC1 GNLY SNX10 CD3D HYPK HLA-DQB1 CLIC2 CD53 NSRP1
SDS MTCO2P2 NDUFC2-KCTD14 FCGR2B HS3ST2 PLBD1 FTLP14 APBB1IP MOGAT1 NLRP3 EAF2 PILRA DNTTIP2 NSUN6 HMGB1P21 RYBP PIK3R5 COX17P1 FCGR2A SIRT1 OTOA CD83 MTCO2P22 TRMT10B PNPLA8
RP11-34P1.2 NRBF2P3 SLC9A4 STXBP3 MRNIP ITGAL RBM48 CTB-63M22.1 KLF10 ELOC MRPS18C MNDA SAT1 NEUROD1 CREG1 AKR1D1 HSPE1P4 SEC62 IL18 SLAMF6 CEP83 SPP1 MYNN RPS27P27 CYLD
ALOX5AP SHOC2 HSPA6 SELENOK RPL5P34 CCRL2 PSMC1P5 MIR9-1HG HSPE1P3 AC004813.1 RASSF5 RPL36AL COXFA4L3 HLA-DMB CHMP1B ZNF829 ANKRD12 AP000687.1 FBXO48 TOB1 FGR RP11-419L20.2 RPL3P4 HLA-DRA ZNF556
AUTS2 PTPN2 IL2RB H3-3B RP11-294J22.5 UNCX RHOH GPR183 CCL18 CAMTA1 ZC3H12D FAM76B FAM204A CCDC82 RP11-157G21.2 RP11-583F2.1 WIPF3 SMIM19 MAP3K13 ST18 RP11-12A2.1 MCOLN2 CD52 RP11-465B22.3 CST7
EOMES RP11-361A23.2 CD74 RP11-368J21.3 TXNP1 RASGRP1 ZNF706 CH17-472G23.2 CASP1 SULT1C2 GADD45B TXNP3 B2M NKAP ZNF430 ABI1 RAMAC DUSP2 CALHM6 VNN1 AC006978.6 TREM2 CD96 CFHR1 CD300LF
CDC42SE2 APOE FAM133B HLA-DRB7 FTLP3 FBXO33 NBPF19 PCF11 GMPSP1 CLEC2D IFI30 CCL4L2 MAP1LC3B2 FOSB FPR1 SCIN HSPE1P1 ITGAX TATDN3 HLA-DPA1 DCDC1 PAIP2 FRMPD1 FAM161B APOC1P1

Transcription factor: ZNF567 (zinc finger protein 567)
